Compounds and their targets, DGIdb
Organism: Homo sapiens

TETRADECANOYL PHORBOL ACETATE: PRKCD (DTC)
DELCASERTIB: PRKCD (inhibitor; ChEMBL, TTD, TdgClinicalTrial)
CC-90005: PRKCD (inhibitor; GuideToPharmacology); PRKCQ (inhibitor; GuideToPharmacology)
KAI-1455: PRKCE (TdgClinicalTrial)
KAI-1678: PRKCE (inhibitor; ChEMBL, TdgClinicalTrial)
COMPOUND 41 [PMID: 25000588]: PRKCQ (inhibitor; GuideToPharmacology)
PKCθ INHIBITOR 14: PRKCQ (inhibitor; GuideToPharmacology)
DAROVASERTIB: PRKCQ (inhibitor; GuideToPharmacology); PRKCA (inhibitor; GuideToPharmacology)
US8889696, 39: PRKCZ (TTD)
US8889672, 252-036-001: PRKCZ (TTD)
Methyl 2-amino-4-phenylthiophene-3-carboxylate: PRKCZ (TTD)
Y-9680: PRKCZ (TTD)
COMPOUND 13C [PMID: 20684591]: PRKD1 (inhibitor; GuideToPharmacology)
KB-NB142-70: PRKD1 (inhibitor; GuideToPharmacology)
CRT 0066101: PRKD2 (inhibitor; GuideToPharmacology); PRKD3 (inhibitor; GuideToPharmacology); PRKD1 (inhibitor; GuideToPharmacology)
BPKDI: PRKD3 (inhibitor; GuideToPharmacology); PRKD2 (inhibitor; GuideToPharmacology); PRKD1 (inhibitor; GuideToPharmacology)
M9831: PRKDC (TTD)
DNA-PK INHIBITOR V: PRKDC (inhibitor; GuideToPharmacology)
NU-7026: PRKDC (inhibitor; GuideToPharmacology)
PEPOSERTIB: PRKDC (inhibitor; GuideToPharmacology, TTD)
RP-8-CPT-CGMPS: PRKG1 (inhibitor; GuideToPharmacology)
ALLOSTERIC MODULATOR 33 [PMID: 35878399]: PRKG1 (modulator; GuideToPharmacology)
HYDROXYFASUDIL: PRKX (DTC)
Y-27632: PRKX (DTC); ROCK2 (DTC); CYP3A4 (DTC)
PROGESTERONE ANTAGONIST: PRL (NCI)
PRRP-20: PRLHR (agonist; GuideToPharmacology)
PRRP-(24-31) (HUMAN): PRLHR (agonist; GuideToPharmacology)
PRRP-31: PRLHR (agonist; GuideToPharmacology)
[125I]PRRP-20 (HUMAN): PRLHR (agonist; GuideToPharmacology)
[125I]PRRP31: PRLHR (agonist; GuideToPharmacology)
LFA-102: PRLR (TTD)
PROLACTIN G129R: PRLR (TTD)
CHORIOMAMMOTROPIN: PRLR (agonist; GuideToPharmacology)
CHORIONIC SOMATOMAMMOTROPIN HORMONE-LIKE 1: PRLR (agonist; GuideToPharmacology)
NSC-47762: PRMT1 (DTC)
STILBAMIDINE: PRMT1 (DTC)
RM65: PRMT1 (inhibitor; GuideToPharmacology)
C21: PRMT1 (inhibitor; GuideToPharmacology); PRMT6 (inhibitor; GuideToPharmacology)
COMPOUND 1 [PMID: 22795084]: PRMT3 (inhibitor; GuideToPharmacology)
SGC707: PRMT3 (modulator; GuideToPharmacology)
